asymmetric protein localization involved in cell fate determination (GO:0045167)
Drosophila melanogaster, FlyEnrichr library GO Biological Process 2018

Set type: genes annotated to a Gene Ontology biological process

Genes (18):
stau egr Klp98A aPKC pins jar aurA mira insc Klp10A Traf4 Patronin Galphai bora dlg1 l(2)gl baz uif
